# KDM5 INHIBITOR N71

Organism: Homo sapiens
Source: DGIdb

Targets (4):
- KDM6A (lysine demethylase 6A): inhibitor; GuideToPharmacology
- KDM5A (lysine demethylase 5A): inhibitor; GuideToPharmacology
- KDM4A (lysine demethylase 4A): inhibitor; GuideToPharmacology
- KDM5B (lysine demethylase 5B): inhibitor; GuideToPharmacology
